# ZFP28 (ZFP28 zinc finger protein)

Organism: Homo sapiens
Source: TFLink, small- and large-scale evidence

Targets (78):
ADAT1, AGK, ANKMY2, ANKS1B, ARHGAP27, ARPP21, ATXN2, BANP, BLM, BTK, BZW2, CDC50B, CELF2, CHN1, CTBP2, DCLRE1C, DDX39A, DGKA, DISC1, ENC1, ENTPD5, FBXO38, FNBP1L, GPR85, H2BC9,
H3C1, HYDIN, IFNGR1, IL17RD, IL6ST, KRABD5, LYRM4, MAP2K6, MARCHF6, MARK4, MGP, MITF, MMP24OS, MMS22L, MTIF2, NDEL1, NDUFS2, NEMF, NFKB2, OCC1, P4HA2, PCM1, PDZRN3, PHLPP1, PKIB,
PLAUR, PRKCH, PYM1, RAB3IP, RAPGEF2, RASA2, RDH12, RFX2, RIMBP2, RPL5, SAMD14, SLC1A4, SLC26A10P, SLC35A5, SLC6A15, SPANXB1, SPTBN2, TK2, TMEM116, UBE2Q2, USP6NL, VPS51, YWHAE, ZFPM2, ZMYM4,
ZNF345, ZNF624, ZNF790
